Organism: Homo sapiens
Source: Enrichr library PFOCR Pathways 2023
Set type: genes read from a pathway figure of a published paper
Resource: https://pfocr.wikipathways.org/

Genes (11):
MYD88 CD40 TRAF3 TRAF2 TIRAP IRAK4 RELB TRADD TRAF6 TLE4 GRB2

Gene set: PMC5820622 F2
Study: PMC5820622
